Gene list: smc3
Organism: Homo sapiens
Source: Harmonizome dataset GeneRIF Biological Term Annotations
Set type: biological term
Association: gene-biological term associations from literature-supported statements describing functions of genes
Measurement: association by literature curation
structural maintenance of chromosomes 3. This gene belongs to the SMC3 subfamily of SMC proteins. The encoded protein occurs in certain cell types as either an intracellular, nuclear protein or a secreted protein. The nuclear form, known as structural maintenance of chromosomes 3, is a component of the multimeric cohesin complex that holds together sister chromatids during mitosis, enabling proper chromosome segregation. Post-translational modification of the encoded protein by the addition of chondroitin sulfate chains gives rise to the secreted proteoglycan bamacan, an abundant basement membrane protein. [provided by RefSeq, Jul 2008] (NCBI Entrez Gene Database, 9126)

Genes (13):
- ATM (ATM serine/threonine kinase)
- ESCO1 (establishment of sister chromatid cohesion N-acetyltransferase 1)
- ESPL1 (extra spindle pole bodies like 1, separase)
- HDAC8 (histone deacetylase 8)
- KIAA1328 (KIAA1328)
- MYC (MYC proto-oncogene, bHLH transcription factor)
- NIPBL (NIPBL cohesin loading factor)
- PTTG1 (PTTG1 regulator of sister chromatid separation, securin)
- RAD21 (RAD21 cohesin complex component)
- RPGR (retinitis pigmentosa GTPase regulator)
- SMC1A (structural maintenance of chromosomes 1A)
- SMC3 (structural maintenance of chromosomes 3)
- STAG2 (STAG2 cohesin complex component)
